# Blzf1 (basic leucine zipper nuclear factor 1)

Organism: Mus musculus
Source: RegNetwork

Targets (3):
Gorasp2, Orc2, Rab2a
